Organism: Candida parapsilosis CDC317
Source: Gene Ontology annotations
Aspect: molecular function
Evidence codes: IEA electronic annotation

Genes annotated directly (1):
- CPAR2_403280 (uncharacterized protein): enables, IEA

GO term: ER lumen protein retrieval receptor activity
Binding to an endoplasmic reticulum (ER) retention sequence, a short stretch of amino acids found in a protein that acts as a signal to retain the protein within the ER.
Identifier: GO:0046923
Synonyms: endoplasmic reticulum retention sequence binding
Parent terms: is a signal sequence receptor activity
